DCST1-AS1 (DCST1 antisense RNA 1)
Homo sapiens, LncTarD

Positively regulated targets (2):
- hsa-miR-582-5p: Colorectal cancer, cell proliferation(+);colony formation(+);cell migration(+);cell invasion(+); PMID 34967274
- FAIM2 (Fas apoptotic inhibitory molecule 2): Hepatocellular carcinoma, ceRNA(miR-1254), cell proliferation(+); PMID 30617187
